# BCAP31

Organism: Homo sapiens
Source: miEAA, NPInter mature

microRNAs (12):
hsa-miR-455-3p, hsa-miR-146b-3p, hsa-miR-671-3p, hsa-miR-140-3p, hsa-miR-940, hsa-miR-1912-3p, hsa-miR-1207-3p, hsa-miR-346, hsa-miR-4283, hsa-miR-371a-3p, hsa-miR-146a-3p, hsa-miR-508-3p
